# dendritic transport of messenger ribonucleoprotein complex

Organism: Macaca mulatta
Source: Gene Ontology annotations
Aspect: biological process
Evidence codes: IEA electronic annotation

The directed movement of a messenger ribonucleoprotein complex along microtubules in nerve cell dendrites.

Genes annotated directly (3):
- SFPQ (splicing factor proline and glutamine rich): involved in, IEA
- HNRNPU (heterogeneous nuclear ribonucleoprotein U): involved in, IEA
- A0A1D5Q2R6: involved in, IEA

Identifier: GO:0098963
Synonyms: dendritic transport of mRNA RNP complex
Parent terms: is a dendritic transport
